Organism: Homo sapiens
Source: Gene Ontology annotations
Aspect: biological process
Evidence codes: IDA direct assay; IEA electronic annotation; TAS traceable author statement

Genes annotated directly (2):
- CD200 (CD200 molecule): involved in, TAS PMID:12072366; IEA
- GPER1 (G protein-coupled estrogen receptor 1): involved in, IDA PMID:23285008

Further genes annotated to more specific terms (170):
ANXA1, ARG1, ARG2, ASCL2, ATM, BANK1, BMP4, BPI, BTK, BTLA, BTN2A2, CBFB, CBL, CBLB, CD274, CD300A, CD300LF, CD33, CD69, CD84, CDKN2A, CEBPB, CLEC12A, CLNK, CNR2,
CR1, CRTAM, CSK, CST7, CTLA4, CTSG, CX3CL1, DAPL1, DLG5, DUSP3, ENPP3, FAM76B, FCGR2B, FER, FGL1, FGR, FN1, FOXJ1, FOXP3, FYN, GAL, GLI3, GLMN, GNRH1, GPNMB,
GRN, HAVCR2, HFE, HLA-DRB1, HLA-E, HLA-G, HMGB1, ID2, IFNA2, IFNB1, IFNL1, IHH, IL10, IL2, IL31RA, IL4I1, ILDR2, INHA, INHBA, IRF1, JAK3, LAG3, LAPTM5, LAX1, LDLR,
LGALS1, LGALS3, LGALS9, LGALS9B, LGALS9C, LILRB1, LILRB2, LILRB4, LOXL3, LRFN5, LST1, MDK, MICA, MILR1, MIR125A, MIR130A, MIR181C, MIR185, MIR21, MIR27A, MIR30B, MNDA, NR1D1, NR1H3, PAG1,
PARP3, PDCD1, PDCD1LG2, PIBF1, PLA2G2A, PLA2G2D, PLA2G2F, PLA2G5, PRKAR1A, PRNP, PSMA1, PSMA2, PSMA3, PSMA4, PSMA5, PSMA6, PSMA7, PSMB1, PSMB10, PSMB2, PSMB3, PSMB4, PSMB8, PSMB9, PTPN11,
PTPN2, PTPN22, PTPN6, PTPRC, RAG2, RC3H1, RC3H2, RIPOR2, RUNX1, RUNX3, SAMSN1, SCRIB, SDC4, SFRP1, SLC4A2, SMAD7, SOCS1, SOCS5, SOX11, SPN, SRC, STAT5A, SYT11, TAFA3, TARM1,
TBX21, TIGIT, TIPE2, TMEM131L, TNFAIP3, TNFRSF13B, TNFRSF14, TNFRSF21, TNFSF18, TNFSF4, TWSG1, TYROBP, UFL1, VSIG4, VSIR, VTCN1, XCL1, ZBTB7B, ZC3H12A, ZC3H8

GO term: negative regulation of leukocyte activation
Any process that stops, prevents, or reduces the frequency, rate, or extent of leukocyte activation.
Identifier: GO:0002695
Synonyms: down regulation of leukocyte activation; down-regulation of leukocyte activation; downregulation of leukocyte activation; negative regulation of immune cell activation; negative regulation of leucocyte activation
Parent terms: is a negative regulation of immune system process; is a regulation of leukocyte activation; is a negative regulation of cell activation
Regulates: negatively regulates leukocyte activation
Child terms with annotated genes: negative regulation of myeloid dendritic cell activation (1); negative regulation of mast cell activation (8); negative regulation of macrophage activation (18); negative regulation of lymphocyte activation (145); negative regulation of monocyte activation (3); negative regulation of neutrophil activation (8); negative regulation of eosinophil activation (1)
